TORC1 complex
Rattus norvegicus, Gene Ontology annotations

A protein complex that contains at least TOR (target of rapamycin) and Raptor (regulatory-associated protein of TOR), or orthologs of, in complex with other signaling components. Mediates the phosphorylation and activation of S6K. In Saccharomyces, the complex contains Kog1p, Lst8p, Tco89p, and either Tor1p or Tor2p.

Identifier: GO:0031931
Synonyms: nutrient sensitive complex; rapamycin and nutrient-sensitive TOR complex; TOR complex 1; TORC 1 complex; TORC1
Parent terms: is a TOR complex
Aspect: cellular component
Evidence codes: IBA biological aspect of ancestor; IDA direct assay; IEA electronic annotation; ISO sequence orthology

Genes annotated directly (6):
- Tti1 (TELO2 interacting protein 1): part of, IEA; ISO
- Mtor (mechanistic target of rapamycin kinase): part of, IDA PMID:17110594; IBA; IEA; ISO
- Rptor (regulatory associated protein of MTOR, complex 1): part of, IEA; IBA; ISO
- Larp1 (La ribonucleoprotein 1, translational regulator): colocalizes with, IEA | part of, ISO
- Akt1s1 (AKT1 substrate 1): part of, ISO
- Mlst8 (MTOR associated protein MLST8): part of, IEA; IBA; ISO
